Fragile X syndrome
Homo sapiens, Enrichr library Jensen DISEASES

Set type: genes associated with a disease
Resource: http://diseases.jensenlab.org/

Genes (31):
- KCNG1 (potassium voltage-gated channel modifier subfamily G member 1)
- FMR1 (fragile X messenger ribonucleoprotein 1)
- MAP1B (microtubule associated protein 1B)
- GTPBP1 (GTP binding protein 1)
- OPHN1 (oligophrenin 1)
- DLG3 (discs large MAGUK scaffold protein 3)
- MFAP4 (microfibril associated protein 4)
- UBE3B (ubiquitin protein ligase E3B)
- NUFIP1 (nuclear FMR1 interacting protein 1)
- SHANK1 (SH3 and multiple ankyrin repeat domains 1)
- GRM5 (glutamate metabotropic receptor 5)
- TMEM185A (transmembrane protein 185A)
- CYFIP1 (cytoplasmic FMR1 interacting protein 1)
- EIF4A3 (eukaryotic translation initiation factor 4A3)
- NR1H4 (nuclear receptor subfamily 1 group H member 4)
- FXR2 (FMR1 autosomal homolog 2)
- FMR1-AS1 (FMR1 antisense RNA 1)
- FXR1 (FMR1 autosomal homolog 1)
- MECP2 (methyl-CpG binding protein 2)
- DICER1 (dicer 1, ribonuclease III)
- AFF2 (ALF transcription elongation factor 2)
- CYFIP2 (cytoplasmic FMR1 interacting protein 2)
- GRM1 (glutamate metabotropic receptor 1)
- TOR3A (torsin family 3 member A)
- KCNF1 (potassium voltage-gated channel modifier subfamily F member 1)
- GRIA1 (glutamate ionotropic receptor AMPA type subunit 1)
- NRF1 (nuclear respiratory factor 1)
- ST14 (ST14 transmembrane serine protease matriptase)
- HSA-MIR-302B-5P
- CGGBP1 (CGG triplet repeat binding protein 1)
- NUFIP2 (nuclear FMR1 interacting protein 2)
